Organism: Mus musculus
Source: Alliance of Genome Resources disease annotations
Evidence codes: IEA electronic annotation; TAS traceable author statement

Associated genes (1):
- Cldn14 (claudin 14): implicated, TAS (Cldn14<tm1Tbf>) PMID:12913076 | implicated via orthology, IEA based on CLDN14 (Hsa)

Disease: autosomal recessive nonsyndromic deafness 29
An autosomal recessive nonsyndromic deafness that is characterized by prelingual onset with severe to profound, stable hearing loss and has material basis in mutation in the CLDN14 gene on chromosome 21q22.
Identifier: DOID:0110487
Synonyms: autosomal recessive deafness 29; AUTOSOMAL RECESSIVE NONSYNDROMIC HEARING LOSS 29; CLDN14-RELATED CONDITION; DFNB29
Parent terms: is a autosomal recessive nonsyndromic deafness
